Gene set: GOBP_PROTEIN_RNA_COMPLEX_ORGANIZATION
Species: Mus musculus
Database: MSigDB 2026.2.Mm, GO biological process
Description: protein-RNA complex organization
Exact source: GO:0071826

Members (1238):
Abt1, Adar, Ago1, Ago2, Ago3, Ago4, Atm, Atr, Bop1, Brix1, Cd2bp2, Celf1, Celf2, Celf3, Celf4, Celf5, Celf6, Chaer1, Ckap5, Clns1a, Clp1, Coil, Crnkl1, Cwf19l2, Ddx20,
Ddx28, Ddx39b, Ddx42, Ddx46, Denr, Dhx29, Dhx30, Dhx9, Dicer1, Dkc1, Dnajc17, Dyrk3, Eif2d, Eif2s2, Eif2s3x, Eif2s3y, Eif3a, Eif3b, Eif3c, Eif3d, Eif3e, Eif3f, Eif3g, Eif3h, Eif3i,
Eif3j1, Eif3j2, Eif3k, Eif3l, Eif3m, Eif5, Eif6, Eral1, Faf2, Fastkd2, Fau, Gcfc2, Gemin2, Gemin4, Gemin5, Gemin6, Gemin7, Gemin8, Gm22004, Gm22005, Gm22013, Gm22019, Gm22021, Gm22031, Gm22042,
Gm22043, Gm22044, Gm22045, Gm22054, Gm22055, Gm22056, Gm22057, Gm22060, Gm22061, Gm22062, Gm22063, Gm22067, Gm22069, Gm22070, Gm22073, Gm22078, Gm22079, Gm22082, Gm22085, Gm22087, Gm22089, Gm22090, Gm22105, Gm22106, Gm22107,
Gm22113, Gm22114, Gm22116, Gm22122, Gm22126, Gm22127, Gm22129, Gm22139, Gm22140, Gm22145, Gm22148, Gm22155, Gm22157, Gm22165, Gm22169, Gm22177, Gm22208, Gm22212, Gm22215, Gm22220, Gm22221, Gm22226, Gm22229, Gm22236, Gm22245,
Gm22248, Gm22249, Gm22251, Gm22259, Gm22260, Gm22263, Gm22264, Gm22265, Gm22279, Gm22281, Gm22283, Gm22286, Gm22287, Gm22290, Gm22294, Gm22296, Gm22297, Gm22301, Gm22302, Gm22305, Gm22306, Gm22307, Gm22308, Gm22317, Gm22321,
Gm22333, Gm22335, Gm22336, Gm22345, Gm22350, Gm22351, Gm22359, Gm22361, Gm22364, Gm22365, Gm22378, Gm22381, Gm22392, Gm22418, Gm22421, Gm22423, Gm22443, Gm22444, Gm22446, Gm22448, Gm22450, Gm22451, Gm22452, Gm22454, Gm22456,
Gm22458, Gm22472, Gm22474, Gm22476, Gm22479, Gm22491, Gm22500, Gm22502, Gm22503, Gm22507, Gm22509, Gm22513, Gm22523, Gm22534, Gm22540, Gm22542, Gm22543, Gm22549, Gm22550, Gm22557, Gm22572, Gm22573, Gm22575, Gm22576, Gm22577,
Gm22578, Gm22583, Gm22591, Gm22593, Gm22597, Gm22605, Gm22606, Gm22608, Gm22618, Gm22621, Gm22623, Gm22628, Gm22633, Gm22638, Gm22645, Gm22654, Gm22656, Gm22658, Gm22663, Gm22675, Gm22681, Gm22685, Gm22686, Gm22699, Gm22708,
Gm22713, Gm22716, Gm22717, Gm22720, Gm22733, Gm22738, Gm22739, Gm22740, Gm22741, Gm22746, Gm22747, Gm22749, Gm22753, Gm22764, Gm22766, Gm22769, Gm22779, Gm22783, Gm22805, Gm22808, Gm22809, Gm22810, Gm22818, Gm22826, Gm22827,
Gm22828, Gm22829, Gm22845, Gm22847, Gm22866, Gm22868, Gm22880, Gm22883, Gm22885, Gm22886, Gm22887, Gm22911, Gm22929, Gm22935, Gm22945, Gm22950, Gm22951, Gm22956, Gm22958, Gm22960, Gm22965, Gm22969, Gm22970, Gm22971, Gm22973,
Gm22974, Gm22975, Gm22977, Gm22978, Gm22979, Gm22984, Gm22985, Gm22995, Gm22997, Gm23000, Gm23002, Gm23003, Gm23013, Gm23021, Gm23022, Gm23025, Gm23031, Gm23032, Gm23035, Gm23038, Gm23039, Gm23040, Gm23041, Gm23042, Gm23044,
Gm23050, Gm23054, Gm23055, Gm23056, Gm23057, Gm23058, Gm23059, Gm23080, Gm23093, Gm23095, Gm23096, Gm23097, Gm23099, Gm23100, Gm23101, Gm23102, Gm23103, Gm23104, Gm23109, Gm23111, Gm23113, Gm23116, Gm23117, Gm23118, Gm23124,
Gm23125, Gm23137, Gm23138, Gm23140, Gm23142, Gm23143, Gm23144, Gm23148, Gm23151, Gm23167, Gm23169, Gm23185, Gm23186, Gm23191, Gm23194, Gm23196, Gm23199, Gm23203, Gm23205, Gm23206, Gm23207, Gm23210, Gm23214, Gm23216, Gm23219,
Gm23226, Gm23229, Gm23230, Gm23231, Gm23238, Gm23239, Gm23240, Gm23241, Gm23242, Gm23244, Gm23247, Gm23248, Gm23249, Gm23258, Gm23260, Gm23264, Gm23269, Gm23275, Gm23287, Gm23293, Gm23294, Gm23298, Gm23302, Gm23303, Gm23308,
Gm23312, Gm23316, Gm23318, Gm23322, Gm23326, Gm23330, Gm23331, Gm23336, Gm23337, Gm23341, Gm23345, Gm23349, Gm23350, Gm23354, Gm23355, Gm23369, Gm23376, Gm23378, Gm23379, Gm23390, Gm23402, Gm23405, Gm23407, Gm23410, Gm23412,
Gm23421, Gm23422, Gm23423, Gm23428, Gm23429, Gm23431, Gm23434, Gm23435, Gm23441, Gm23445, Gm23447, Gm23448, Gm23452, Gm23453, Gm23458, Gm23459, Gm23460, Gm23461, Gm23462, Gm23463, Gm23464, Gm23467, Gm23470, Gm23483, Gm23485,
Gm23494, Gm23497, Gm23502, Gm23503, Gm23506, Gm23507, Gm23509, Gm23510, Gm23511, Gm23515, Gm23516, Gm23517, Gm23518, Gm23520, Gm23523, Gm23535, Gm23538, Gm23540, Gm23545, Gm23567, Gm23570, Gm23573, Gm23579, Gm23585, Gm23610,
Gm23614, Gm23622, Gm23623, Gm23625, Gm23627, Gm23628, Gm23629, Gm23641, Gm23645, Gm23648, Gm23649, Gm23655, Gm23656, Gm23661, Gm23664, Gm23676, Gm23677, Gm23678, Gm23680, Gm23686, Gm23690, Gm23691, Gm23692, Gm23712, Gm23714,
Gm23721, Gm23725, Gm23727, Gm23730, Gm23731, Gm23733, Gm23735, Gm23737, Gm23738, Gm23741, Gm23744, Gm23754, Gm23788, Gm23790, Gm23792, Gm23793, Gm23794, Gm23796, Gm23805, Gm23814, Gm23815, Gm23817, Gm23819, Gm23838, Gm23845,
Gm23846, Gm23847, Gm23848, Gm23850, Gm23851, Gm23856, Gm23858, Gm23864, Gm23879, Gm23887, Gm23889, Gm23895, Gm23901, Gm23907, Gm23924, Gm23926, Gm23928, Gm23932, Gm23940, Gm23941, Gm23942, Gm23947, Gm23955, Gm23958, Gm23966,
Gm23970, Gm23972, Gm23975, Gm23977, Gm23980, Gm23981, Gm24002, Gm24003, Gm24004, Gm24018, Gm24030, Gm24032, Gm24035, Gm24036, Gm24037, Gm24038, Gm24041, Gm24042, Gm24043, Gm24046, Gm24056, Gm24086, Gm24097, Gm24099, Gm24116,
Gm24121, Gm24126, Gm24128, Gm24129, Gm24131, Gm24136, Gm24141, Gm24142, Gm24144, Gm24145, Gm24149, Gm24150, Gm24152, Gm24162, Gm24164, Gm24168, Gm24178, Gm24182, Gm24185, Gm24192, Gm24198, Gm24200, Gm24202, Gm24204, Gm24207,
Gm24211, Gm24218, Gm24223, Gm24234, Gm24251, Gm24254, Gm24256, Gm24259, Gm24261, Gm24263, Gm24265, Gm24267, Gm24268, Gm24274, Gm24283, Gm24285, Gm24291, Gm24292, Gm24296, Gm24304, Gm24311, Gm24316, Gm24317, Gm24319, Gm24340,
Gm24356, Gm24374, Gm24378, Gm24381, Gm24382, Gm24384, Gm24388, Gm24392, Gm24393, Gm24399, Gm24400, Gm24405, Gm24407, Gm24409, Gm24410, Gm24414, Gm24415, Gm24423, Gm24430, Gm24435, Gm24437, Gm24445, Gm24446, Gm24448, Gm24449,
Gm24456, Gm24457, Gm24459, Gm24461, Gm24464, Gm24465, Gm24468, Gm24481, Gm24490, Gm24491, Gm24492, Gm24497, Gm24499, Gm24502, Gm24504, Gm24508, Gm24517, Gm24521, Gm24522, Gm24524, Gm24525, Gm24526, Gm24527, Gm24535, Gm24536,
Gm24537, Gm24538, Gm24546, Gm24547, Gm24552, Gm24565, Gm24569, Gm24582, Gm24592, Gm24593, Gm24596, Gm24611, Gm24612, Gm24614, Gm24621, Gm24622, Gm24623, Gm24624, Gm24626, Gm24630, Gm24631, Gm24635, Gm24646, Gm24651, Gm24655,
Gm24661, Gm24666, Gm24667, Gm24668, Gm24669, Gm24671, Gm24674, Gm24676, Gm24678, Gm24686, Gm24691, Gm24695, Gm24697, Gm24701, Gm24704, Gm24707, Gm24708, Gm24716, Gm24725, Gm24735, Gm24737, Gm24750, Gm24754, Gm24762, Gm24763,
Gm24764, Gm24765, Gm24775, Gm24788, Gm24796, Gm24797, Gm24805, Gm24817, Gm24831, Gm24833, Gm24836, Gm24839, Gm24840, Gm24846, Gm24848, Gm24851, Gm24856, Gm24861, Gm24863, Gm24867, Gm24870, Gm24871, Gm24875, Gm24878, Gm24887,
Gm24890, Gm24892, Gm24897, Gm24901, Gm24905, Gm24917, Gm24919, Gm24921, Gm24922, Gm24924, Gm24925, Gm24927, Gm24928, Gm24929, Gm24940, Gm24947, Gm24965, Gm24968, Gm24977, Gm25004, Gm25005, Gm25006, Gm25007, Gm25008, Gm25014,
Gm25020, Gm25023, Gm25024, Gm25039, Gm25045, Gm25047, Gm25052, Gm25054, Gm25061, Gm25078, Gm25080, Gm25081, Gm25097, Gm25099, Gm25101, Gm25102, Gm25104, Gm25106, Gm25112, Gm25115, Gm25124, Gm25126, Gm25130, Gm25131, Gm25132,
Gm25134, Gm25135, Gm25137, Gm25140, Gm25141, Gm25142, Gm25143, Gm25147, Gm25160, Gm25163, Gm25176, Gm25177, Gm25179, Gm25184, Gm25186, Gm25189, Gm25199, Gm25201, Gm25202, Gm25204, Gm25205, Gm25207, Gm25217, Gm25235, Gm25245,
Gm25253, Gm25257, Gm25258, Gm25259, Gm25260, Gm25268, Gm25269, Gm25270, Gm25279, Gm25280, Gm25284, Gm25289, Gm25294, Gm25308, Gm25309, Gm25312, Gm25313, Gm25321, Gm25322, Gm25323, Gm25326, Gm25327, Gm25328, Gm25332, Gm25335,
Gm25337, Gm25338, Gm25354, Gm25360, Gm25362, Gm25364, Gm25380, Gm25384, Gm25390, Gm25401, Gm25411, Gm25412, Gm25414, Gm25416, Gm25421, Gm25425, Gm25431, Gm25450, Gm25453, Gm25457, Gm25464, Gm25473, Gm25475, Gm25481, Gm25482,
Gm25489, Gm25494, Gm25512, Gm25513, Gm25514, Gm25515, Gm25516, Gm25518, Gm25521, Gm25522, Gm25524, Gm25525, Gm25538, Gm25541, Gm25542, Gm25549, Gm25552, Gm25558, Gm25560, Gm25563, Gm25565, Gm25572, Gm25577, Gm25578, Gm25579,
Gm25581, Gm25587, Gm25589, Gm25596, Gm25598, Gm25599, Gm25600, Gm25609, Gm25618, Gm25619, Gm25622, Gm25623, Gm25626, Gm25627, Gm25628, Gm25629, Gm25630, Gm25633, Gm25634, Gm25637, Gm25644, Gm25650, Gm25652, Gm25657, Gm25670,
Gm25672, Gm25681, Gm25682, Gm25684, Gm25696, Gm25698, Gm25699, Gm25703, Gm25704, Gm25705, Gm25716, Gm25718, Gm25721, Gm25728, Gm25730, Gm25739, Gm25740, Gm25755, Gm25768, Gm25781, Gm25783, Gm25784, Gm25785, Gm25792, Gm25793,
Gm25794, Gm25796, Gm25797, Gm25798, Gm25799, Gm25801, Gm25805, Gm25806, Gm25810, Gm25811, Gm25812, Gm25813, Gm25814, Gm25815, Gm25818, Gm25819, Gm25827, Gm25828, Gm25831, Gm25834, Gm25851, Gm25867, Gm25873, Gm25875, Gm25879,
Gm25881, Gm25886, Gm25887, Gm25895, Gm25897, Gm25898, Gm25899, Gm25903, Gm25918, Gm25924, Gm25926, Gm25929, Gm25930, Gm25935, Gm25937, Gm25938, Gm25939, Gm25964, Gm25968, Gm25982, Gm25985, Gm25987, Gm25995, Gm26000, Gm26002,
Gm26007, Gm26008, Gm26011, Gm26017, Gm26020, Gm26022, Gm26038, Gm26044, Gm26046, Gm26049, Gm26054, Gm26055, Gm26056, Gm26057, Gm26061, Gm26062, Gm26063, Gm26064, Gm26065, Gm26066, Gm26071, Gm26072, Gm26076, Gm26084, Gm26091,
Gm26099, Gm26101, Gm26104, Gm26105, Gm26107, Gm26108, Gm26110, Gm26111, Gm26121, Gm26122, Gm26125, Gm26126, Gm26127, Gm26128, Gm26129, Gm26131, Gm26133, Gm26138, Gm26139, Gm26143, Gm26146, Gm26150, Gm26159, Gm26164, Gm26166,
Gm26176, Gm26177, Gm26178, Gm26180, Gm26181, Gm26187, Gm26189, Gm26203, Gm26204, Gm26206, Gm26207, Gm26214, Gm26226, Gm26227, Gm26228, Gm26239, Gm26240, Gm26244, Gm26245, Gm26249, Gm26253, Gm26254, Gm26255, Gm26256, Gm26257,
Gm26263, Gm26264, Gm26271, Gm26279, Gm26285, Gm26312, Gm26314, Gm26316, Gm26325, Gm26327, Gm26328, Gm26331, Gm26335, Gm26357, Gm26359, Gm26361, Gm26369, Gm26371, Gm26373, Gm26375, Gm26378, Gm26402, Gm26403, Gm26411, Gm26420,
Gm26424, Gm26425, Gm26430, Gm26435, Gm26437, Gm26439, Gm26441, Gm26442, Gm26446, Gm26449, Gm26454, Gm26468, Gm26473, Gm26478, Gm26479, Gm26485, Gm26487, Gm26497, Gm26500, Gm26501, Gm26505, Gm27449, Gtpbp10, Gtpbp6, Gtpbp8,
Hsp90aa1, Hsp90ab1, Htatsf1, Isy1, Khdc4, Kif5b, Klc1, Lsm2, Lsm4, Luc7l, Luc7l2, Luc7l3, Malsu1, Mbnl1, Mcat, Mcts1, Mdn1, Mettl15, Mettl17, Mrm2, Mrm3, Mrto4, mt-Rnr1, mt-Rnr2, Mterf4,
Mtg1, Mtg2, Mtif2, Naf1, Ncbp1, Ndufab1, Noa1, Nol3, Nop2, Nop53, Nopchap1, Nsun2, Nsun4, Nufip1, Nvl, Pih1d1, Pih1d2, Prkdc, Prkra, Prmt5, Prmt7, Prpf18, Prpf19, Prpf3, Prpf31,
Prpf39, Prpf4b, Prpf6, Prpf8, Psip1, Ptbp2, Ptges3, Puf60, Pwp2, Rbfa, Rbm5, Rbmx, Rcc1l, Rnu11, Rnu12, Rnu5g, Rpf2, Rpl10l, Rpl11, Rpl13a, Rpl24, Rpl38, Rpl5, Rps10, Rps14,
Rps15, Rps19, Rps25, Rps28, Rps6, Rpsa, Rrp7a, Rrs1, Rsrp1, Ruvbl1, Ruvbl2, Sart3, Scaf11, Setx, Sf3a1, Sf3a2, Sf3a3, Sf3b1, Sfswap, Shq1, Slu7, Smn1, Snrnp200, Snrpb, Snrpc,
Snrpd1, Snrpd2, Snrpd3, Snrpe, Snrpf, Snrpg, Snu13, Srpk1, Srpk2, Srpk3, Srsf1, Srsf10, Srsf12, Srsf6, Strap, Taf9, Tarbp2, Tdrd6, Tfb1m, Tfip11, Trim21, Tsn, Tsnax, Tssc4, Tufm,
U2af2, Usp39, Usp4, Vcp, Wdr77, Xab2, Xrcc5, Yju2, Ythdc1, Zfand1, Znhit3, Znhit6, Zrsr2
